# Left atrial dilatation

Organism: Homo sapiens
Source: DisGeNET, all sources
Class: Congenital Abnormality

Score below 0.1, mostly text-mined (8):
- ADH1B (alcohol dehydrogenase 1B (class I), beta polypeptide)
- ZFHX3 (zinc finger homeobox 3)
- DBP (D-box binding PAR bZIP transcription factor)
- RAC1 (Rac family small GTPase 1)
- RNASE1 (ribonuclease A family member 1, pancreatic)
- SHBG (sex hormone binding globulin)
- SELENBP1 (selenium binding protein 1)
- CCHCR1 (coiled-coil alpha-helical rod protein 1)

UMLS: C0344720
